Organism: Dictyostelium discoideum
Source: Gene Ontology annotations
Aspect: cellular component
Evidence codes: IBA biological aspect of ancestor; IEA electronic annotation

Genes annotated directly (4):
- DDB_G0285313 (hypothetical protein): is active in, IBA
- cenB (hypothetical protein): is active in, IBA
- ftcd (hypothetical protein): located in, IEA
- cenA (hypothetical protein): is active in, IBA

GO term: centriole
A cellular organelle, found close to the nucleus in many eukaryotic cells, consisting of a small cylinder with microtubular walls, 300-500 nm long and 150-250 nm in diameter. It contains nine short, parallel, peripheral microtubular fibrils, each fibril consisting of one complete microtubule fused to two incomplete microtubules. Cells usually have two centrioles, lying at right angles to each other. At division, each pair of centrioles generates another pair and the twin pairs form the pole of the mitotic spindle.
Identifier: GO:0005814
Parent terms: is a intracellular membraneless organelle; part of microtubule organizing center
